Ro 08-2750
Homo sapiens, Probes & Drugs

Targets (11):
- FBXO3 (F-box protein 3): biochemical pActivity 6.9
- BLM (BLM RecQ like helicase): biochemical pActivity 4.8
- MAPT (microtubule associated protein tau): biochemical pActivity 4.68
- RORC (RAR related orphan receptor C): biochemical pActivity 5.0
- TDP2 (tyrosyl-DNA phosphodiesterase 2): biochemical pActivity 5.46
- MEN1 (menin 1): biochemical pActivity 5.5
- KMT2A (lysine methyltransferase 2A): biochemical pActivity 5.5
- NTRK1 (neurotrophic receptor tyrosine kinase 1): biochemical pActivity 4.48
- RECQL (RecQ like helicase): biochemical pActivity 5.5
- NGF (nerve growth factor): biochemical pActivity 6.0
- REP: cellular pActivity 6.28
